Organism: Homo sapiens
Source: Enrichr library lncHUB lncRNA Co-Expression
Set type: genes whose expression correlates most with the named gene across public RNA-seq samples
Resource: https://amp.pharm.mssm.edu/lnchub/

Genes (100):
HJV, ALB, RABEPK, APOB, PAH, ABCG8, CFHR2, CCL16, TIMM8A, HPR, F2, APOC4, RELN, RGN, FOXD1, ADH6, SERPINA1, SERPIND1, UGT1A4, FMO3, SLC25A13, LECT2, NAGS, APOH, TF,
MLXIPL, UNC93A, TOMM40L, UGT1A3, UGT1A9, APOM, NR1I3, APOA2, CPB2, NUGGC, UGT1A10, ZNF511-PRAP1, FUOM, ARG1, AADAC, SOAT2, UGT1A1, AHSG, SPANXN4, APCS, COX7B2, SMLR1, APCDD1L, HMGA1, GLYCTK,
APOC1, MBNL3, G0S2, RHBG, DKK1, GSTO1, AKR1C4, SLC2A2, MAT1A, GABRR3, PCYT2, CYP2E1, RFPL4B, ADH4, PPP4R3C, FGF5, NTSR1, NPB, THPO, NADK2, C4BPB, ALDH1L1, CFHR5, SERPINB7, TMEM158,
SEMA7A, UGT1A8, PAQR9, ACOD1, PROC, UGT1A6, F12, GGH, SPANXN1, UGT1A5, SLC17A2, PLG, UGT1A7, MTTP, AGMO, APOA5, AQP9, PRAP1, CA5A, ASGR1, OSGIN1, ADAD1, HAS2, GALK1, MASP2

Gene set: LINC02547
